YgeV iModulon
Escherichia coli K-12 MG1655, iModulonDB, dataset modulome

Regulator: YgeV
Function: Nucleoside degradation activated by ethanol treatment
Category: Carbon Metabolism
Method: independent component analysis of an RNA expression compendium
Expression variance explained: 0.31%

Member genes:
- citX (b0614): apo-citrate lyase phosphoribosyl-dephospho-CoA transferase [Coenzyme transport and metabolism]
- citF (b0615): citrate lyase alpha subunit [Energy production and conversion]
- citE (b0616): citrate lyase beta subunit [Carbohydrate transport and metabolism]
- xdhA (b2866): putative xanthine dehydrogenase molybdenum-binding subunit XdhA [Nucleotide transport and metabolism]
- xdhB (b2867): putative xanthine dehydrogenase FAD-binding subunit XdhB [Nucleotide transport and metabolism]
- xdhC (b2868): putative xanthine dehydrogenase iron-sulfur-binding subunit XdhC [Nucleotide transport and metabolism]
- ygeW (b2870): putative carbamoyltransferase YgeW [Nucleotide transport and metabolism]
- ygeX (b2871): 2,3-diaminopropionate ammonia-lyase [Amino acid transport and metabolism]
- ygeY (b2872): putative peptidase YgeY [Amino acid transport and metabolism]
- hyuA (b2873): phenylhydantoinase [Nucleotide transport and metabolism]
- yqeA (b2874): putative amino acid kinase YqeA [Amino acid transport and metabolism]
- ygfK (b2878): putative oxidoreductase, Fe-S subunit [Energy production and conversion]
- ssnA (b2879): putative aminohydrolase [Nucleotide transport and metabolism]
- ygfM (b2880): putative oxidoreductase [Energy production and conversion]
- xdhD (b2881): fused putative xanthine/hypoxanthine oxidase: molybdopterin-binding subunit and Fe-S binding subunit [Nucleotide transport and metabolism]
- xanQ (b2882): xanthine:H(+) symporter XanQ [Nucleotide transport and metabolism]
- guaD (b2883): guanine deaminase [Nucleotide transport and metabolism]
- ygfS (b2886): putative oxidoreductase, 4Fe-4S ferredoxin-type subunit [Energy production and conversion]
- ygfT (b2887): fused putative oxidoreductase, Fe-S subunit and nucleotide-binding subunit [Energy production and conversion]
- uacT (b2888): urate:H(+) symporter [Nucleotide transport and metabolism]
- zraP (b4002): zinc responsive, periplasmic protein with chaperone activity [Cell motility]
- melA (b4119): alpha-galactosidase [Carbohydrate transport and metabolism]
- ghxQ (b4464): guanine/hypoxanthine transporter GhxQ [Function unknown]
